# PMC4608010-srep15184-s1.xls-uniqGenes UP DN Targets-HAN SATB1 TARGETS UP

Organism: Homo sapiens
Source: Enrichr library Rummagene signatures
Set type: gene sets mined from supplementary tables of open-access papers
Resource: https://rummagene.com/

Labelled up (312):
ANKLE2, SDF4, H3-3A, NRP1, LAMB3, G0S2, METTL25B, MKRN4P, NRG1, GBP3, KAT7, PRUNE1, RBBP4, EGFR, FN1, SOCS2, TSPAN13, CCL26, TFPI2, PLLP, DNAJC12, ZNF23, PTN, TGFB1, CHST11,
SOX9, KLRC2, SH3TC2, EPB41, CAPN6, UIMC1, HDAC5, RABEP1, LARP6, MMP3, NES, RAD51C, GUCY1B1, PDSS2, PNPO, CDC42EP3, CCDC69, SBNO1, HSD17B8, GAA, LRRC47, CTSB, GATA6, PLAU, PCCA,
ERBB2, CRABP2, DYNLT2B, GSAP, RADX, AKR1C4, SATB1, EML2, SLC38A10, CRADD, WIPF1, PLD3, JUP, NOP16, LAMC2, TSR1, AKR1C3, NPY1R, PKIA, SELENOP, GEMIN2, LNX1, TOX2, DDX41, ADAMTS1,
ACSF2, PDK2, PCM1, PTK7, FUCA1, RBL2, ERBB3, CUX1, CILK1, SECTM1, CUL7, ATMIN, EP400, CDC5L, PAPOLA, ABL1, F11R, MECOM, VWA8, PRKCA, MPP4, NDUFAF4, POLR1C, MXRA8, THAP11,
LARP4B, ITGB4, ZCCHC8, RPS6, HBE1, ZG16B, KLF3, ATP8A1, ADPRM, TSC22D1, DVL1, LSM2, COQ5, ITGA3, GEMIN4, ZBTB33, MAST4, TACO1, NCOR1, NADK, COQ9, H2AC4, SMIM14, ALDH3A2, RFC5,
PXDC1, ZNF235, RCAN2, PSMB9, EFHD1, KLHL20, LDB2, QSER1, PANK4, PRR16, PAQR8, ECPAS, GAD1, SYNJ2, LOX, ADGRF1, SCG5, IGFBP4, PXN, MDC1, METTL13, HADH, LRRC23, CFB, VPS37B,
LAGE3, ANKRD6, UTP25, KCNN4, ADGRG1, AKR1C2, HMGA1, PAPPA2, WDHD1, TPK1, CCN2, AREG, APOLD1, TENT5A, TCF4, MPP1, S100A4, NPAS2, SAT1, DYSF, ID4, BCKDHB, CDS1, GCN1, VAMP4,
TMEM8B, CPT1C, HCFC1R1, CLDN4, HMGA2, MYO10, SYT1, PC, LMNA, KAT6A, SLC16A5, PLAAT1, NET1, DVL1P1, CYP2R1, KLRC4, TERF2IP, VPS4A, AGR2, TNC, ZFP36L1, FOXG1, H1-10, DENND3, FGF13,
SNAI1, SENP3, KPNB1, MFHAS1, WNT7A, LEF1, SDHAF1, ITGA6, SHROOM2, ANAPC5, SPDEF, IGFBP7, ZNF395, H3-5, CCDC25, STX2, SSBP2, CDH2, HTRA3, AGPAT4, ITM2A, SENP6, CD96, S100A2, FUT8,
AQP3, FAXC, KHDRBS3, FGF5, XPO7, FANCI, TRERF1, FAM174B, SELENBP1, SLC67A1, MYO18A, RABIF, OGFOD3, GBP2, CEBPD, CDK11A, MALL, NSUN7, PSMC3IP, MYO6, DST, SERPINE1, CALB2, HMGN5, PSME3IP1,
TUBG2, CYP1B1, RRAGD, TMEM101, GSN, SPTLC3, VSNL1, CYFIP2, EMP1, FAM20C, NR3C2, TRPV2, RGS4, GMFG, AMFR, AKAP1, CLDN7, AP1G1, MKRN1, PHIP, NKX2-5, CCNE1, ICAM2, ITGA10, GBP1,
ABCD1, FBXO2, COIL, HNRNPUL1, DDX19A, ECH1, RUNX2, ALDH6A1, PMEPA1, FHOD1, ZMYND12, LGMN, TNK1, SPINT2, H2AC8, LRRC8B, LMCD1, ARRB1, SMARCA1, GRWD1, ADAM15, EEF1E1, ENPP1, CLU, RGCC,
SOX4, C1QL1, SMAD6, NUDCD3, CDH11, AKR1C1, MTUS1, CDK11B, KRCC1, CHML, PIGC, THSD4

Study: PMC4608010
